Gene list: catecholamine catabolic process
Species: Homo sapiens
Database: Harmonizome dataset GO Biological Process Annotations 2025
Description: The chemical reactions and pathways resulting in the breakdown of any of a group of physiologically important biogenic amines that possess a catechol (3,4-dihydroxyphenyl) nucleus and are derivatives of 3,4-dihydroxyphenylethylamine. (Gene Ontology, GO_0042424)
Link: http://amigo.geneontology.org/amigo/term/GO:0042424
Set type: biological process
Association: gene-biological process associations from curated gene annotations
Measurement: association by literature curation

Genes (8):
- COMT (catechol-O-methyltransferase)
- DBH (dopamine beta-hydroxylase)
- MAOA (monoamine oxidase A)
- MAOB (monoamine oxidase B)
- MOXD1 (monooxygenase DBH like 1)
- SULT1A1 (sulfotransferase family 1A member 1)
- SULT1A3 (sulfotransferase family 1A member 3)
- TOMT (transmembrane O-methyltransferase)
